dCMP deaminase activity
Macaca mulatta, Gene Ontology annotations

Catalysis of the reaction: dCMP + H2O = dUMP + NH4+.

Identifier: GO:0004132
Parent terms: is a hydrolase activity, acting on carbon-nitrogen (but not peptide) bonds, in cyclic amidines; is a deaminase activity
Aspect: molecular function
Evidence codes: IBA biological aspect of ancestor; IEA electronic annotation

Genes annotated directly (2):
- CDADC1 (cytidine and dCMP deaminase domain containing 1): enables, IBA
- DCTD (dCMP deaminase): enables, IBA; IEA
